Disease: amelogenesis imperfecta
Species: Mus musculus
Database: Rat Genome Database disease ontology annotations
Description: A dental enamel hypoplasia characterized by abnormal enamel formation.
Identifier: DOID:2187
Synonyms: congenital enamel hypoplasia
Parent terms: is a monogenic disease; is a dental enamel hypoplasia
Child terms with annotated genes: amelogenesis imperfecta type 1K (1); Heimler syndrome 1 (4); amelogenesis imperfecta type 1J (1); brachyolmia-amelogenesis imperfecta syndrome (1); amelogenesis imperfecta type 1B (1); amelogenesis imperfecta type 4 (1); amelogenesis imperfecta type 1A (2); amelogenesis imperfecta type 1C (1); amelogenesis imperfecta type 1E (1); X-linked amelogenesis imperfecta hypoplastic/hypomaturation 2 (11); amelogenesis imperfecta type 1H (2); amelogenesis imperfecta type 1F (2); amelogenesis imperfecta type 1G (1); Jalili syndrome (1); Kohlschutter-Tonz syndrome (1); amelogenesis imperfecta type 3 (3); Short Stature, Amelogenesis Imperfecta, and Skeletal Dysplasia with Scoliosis (1); Amelogenesis Imperfecta Hypomaturation Type (6)
Evidence codes: IMP mutant phenotype; ISO sequence orthology

Genes annotated directly (13):
- Acp4 (acid phosphatase 4): ISO from ClinVar PMID:25741868
- Psph (phosphoserine phosphatase): ISO from ClinVar PMID:28492532
- Amelx (amelogenin, X-linked): ISO PMID:8406474
- Dlx3 (distal-less homeobox 3): ISO from ClinVar PMID:25741868
- Relt (RELT tumor necrosis factor receptor): ISO from ClinVar PMID:25741868
- Sp6 (trans-acting transcription factor 6): ISO PMID:22676574
- Mmp20 (matrix metallopeptidase 20 (enamelysin)): ISO from ClinVar PMID:15744043
- Fam20c (FAM20C, golgi associated secretory pathway kinase): IMP PMID:22732358; ISO PMID:25928877
- Wdr72 (WD repeat domain 72): ISO from ClinVar PMID:24033266
- Enam (enamelin): ISO from CTD PMID:15649948; ISO from ClinVar PMID:25741868
- Ltbp3 (latent transforming growth factor beta binding protein 3): ISO from CTD PMID:25669657; ISO from ClinVar PMID:35998423
- Col17a1 (collagen, type XVII, alpha 1): ISO from ClinVar PMID:25741868
- Sack1h (scaffolding CK1 anchoring protein H): ISO from CTD PMID:18484629

Genes annotated directly: ISO from ClinVar (5):
- Chchd2l2 (coiled-coil-helix-coiled-coil-helix domain containing 2 like 2)
- Col7a1 (collagen, type VII, alpha 1)
- Klk4 (kallikrein related-peptidase 4 (prostase, enamel matrix, prostate))
- Lamb3 (laminin, beta 3)
- Slc24a4 (solute carrier family 24 (sodium/potassium/calcium exchanger), member 4)

Further genes annotated to more specific terms (25):
Adnp, Ambn, Amtn, Arid1b, Braf, Cnnm4, Csnk2a1, Dhdds, Exoc2, Fam20a, Gatad1, Gpr68, Itgb6, Map2k1, Mtor, Odaph, Pex1, Pex26, Pex6, Phip, Plcg1, Rogdi, Slc10a7, Stxbp1, Wwox
